Organism: Homo sapiens
Source: miEAA, miRPathDB GO Molecular function mature

microRNAs (2):
- hsa-miR-152-3p
- hsa-miR-4727-5p

microRNA set: neuropeptide receptor binding
